# Tgfbr1

Organism: Mus musculus
Source: miEAA, miRTarBase mature

microRNAs (9):
- mmu-let-7b-5p
- mmu-miR-122-5p
- mmu-miR-140-5p
- mmu-miR-15a-5p
- mmu-miR-297a-5p
- mmu-miR-301b-3p
- mmu-miR-340-5p
- mmu-miR-425-5p
- mmu-miR-541-5p
